Gene list: abnormality of the vasculature
Species: Homo sapiens
Database: Harmonizome dataset HPO Gene-Disease Associations
Description: An abnormality of the vasculature. (Human Phenotype Ontology, HP_0002597)
Link: http://compbio.charite.de/hpoweb/showterm?id=HP:0002597
Set type: phenotype
Association: gene-phenotype associations by mapping disease genes to disease phenotypes
Measurement: association by data aggregation

Genes (537):
SMOC1, FANCA, FANCI, RAF1, GUCY1A1, FGA, OFD1, MMUT, GABRD, ROR2, PRKAR1A, TBX2, PRPF4, FANCE, TNFSF11, STIM1, CYP27A1, B3GLCT, UBE3B, MCCC1, LRBA, IMPDH1, KMT2D, C12orf57, GJA1,
HLA-B, CFI, RPGR, FANCB, STAT3, ABCG8, VWF, BUB1B, ADK, NPC2, RDH12, ZMPSTE24, HGD, DHCR7, ACTB, LCAT, FSCN2, CR2, FAS, RPE65, PTH1R, BRAF, KCNAB2, EXT2, KRT74,
PLOD1, ATP7A, FGB, CCNQ, SLC26A2, CLCN7, JAK2, GUCA1B, ADA2, SEMA3E, DPM1, GTF2I, VPS13A, TEK, HIRA, PROM1, TOPORS, NFU1, MT-ND6, JAG1, DSE, MT-ND4, MYH9, TET2, NPC1,
IL23R, TAB2, HTRA1, TP53, IL10, PCCA, UTP4, COX7B, CRKL, KIZ, DHDDS, TBX20, GLI3, SLC20A2, MERTK, HOXA1, PLOD3, DGUOK, PRKCSH, GATA4, MTM1, PKP2, GALNT3, ALPL, NOTCH1,
ABCA4, NOTCH3, ITGA2B, ASXL1, RIT1, GP1BB, LHX1, PDE6A, MYD88, RPGRIP1, FUCA1, FOXC2, SETBP1, LIPH, SMARCAL1, BSCL2, F5, SRD5A3, MYH7, WASHC5, MYH11, TTR, ROM1, SFTPB, COL1A2,
GAA, ENPP1, PROC, MESP2, FANCF, IL12B, ABCA1, RBM8A, LIPA, F13A1, GLA, WIPF1, SOX10, SARS2, CCM2, RBPJ, GDF1, FBLN5, BCR, ACVR2B, TMEM67, LRP5, MCCC2, CCDC8, DOCK6,
LTBP4, GUSB, CC2D2A, ICOS, PKD1, EYS, AIRE, PAX6, RECQL4, RHO, PTPN11, CLRN1, PCCB, CHRNG, PRTN3, NFKB2, AIPL1, NF1, ETHE1, FANCC, ATM, SCN5A, MGAT2, CD81, CCDC22,
GDF2, MT-ND5, PRDM16, GLB1, RP1, FANCM, SNRNP200, SNX10, MT-CO2, SPATA7, TSC2, RBP3, NR2F2, COL5A1, NF2, VHL, GGCX, LIMK1, GBE1, FGFR2, SEMA4A, MAPK1, FADD, MT-TL1, ITGB3,
PKHD1, NT5E, SNAP29, CPT2, ADAMTSL2, MS4A1, LMNA, FASLG, WAS, FRG1, SLC2A10, RP9, HCCS, FGFR3, SMAD3, CNGB1, OTC, ASS1, PIK3CA, AMER1, DUX4, CRTAP, FLNB, FLNA, AGGF1,
TREX1, TALDO1, PRPF6, CTLA4, MAP2K1, MT-TS2, TJP2, STRA6, MYOC, MT-TQ, FNBP4, KIF1B, MT-ND1, CAPN5, PRPH2, BRIP1, WNT5A, MITF, HBB, ACAD9, SDHD, RNU4ATAC, UFD1, TGFB2, SCNN1B,
KDM6A, MT-TH, STAT4, ACTA2, PORCN, MT-CO3, MGP, IFT43, EXT1, HRAS, ZNF513, IDH1, SETX, USH2A, CLIP2, PRKG1, MYLK, ACTG1, MED12, SLC19A2, PIK3R2, IGHV4-34, MT-TF, CDHR1, F7,
COL4A2, MNX1, ENG, DNASE1L3, FIG4, TBX1, SMAD6, RPS19, APOA1, CRB1, ARHGAP31, CLCNKB, SMAD4, CST3, CASP10, HLA-DPB1, CA4, RBM10, SCNN1G, SOS1, CALR, TGFBR1, FLT4, NLRP3, CLDN1,
CHST14, MT-TS1, RP2, NR2E3, BUB1, BANF1, MANBA, PCNT, NDP, PTPN22, BUB3, IDH2, ERCC4, TBX5, LMX1B, IMPG2, CCN2, TNFRSF1A, TNFRSF13C, PPP1R3A, PALB2, PRKAG2, KL, COL5A2, SH2B3,
BEST1, EIF2AK4, WNT3, RPGRIP1L, PTEN, KLHL7, SEC63, PPARG, HNF1B, MEFV, CEP57, FANCL, PNP, LDLRAP1, NKX2-5, GATA6, FOXC1, ACVRL1, HDAC4, LEMD3, PDCD10, SLC37A4, BAZ1B, PRCD, SKI,
ELN, ALMS1, BMPR2, ABCG5, B3GAT3, APP, DOCK8, HES7, IDH3B, CFAP418, FBN1, BRCA2, SNAI2, COL4A1, NFIX, SMCHD1, AKT1, PCNA, CREBBP, EPOR, MTHFR, SMPD1, TNXB, TSC1, RGR,
MVK, MPL, EFEMP2, GNAQ, DLL3, MT-CO1, SCARB2, MLX, SERPIND1, SDHC, OBSL1, FANCG, CRX, NMNAT1, CTC1, TBL2, IDUA, THPO, ARVCF, NRL, PDE6B, GCDH, APOE, MT-TW, G6PC3,
GNPTAB, FAT4, DNM2, NOTCH2, TCIRG1, F10, MASP1, CTSA, SEC23A, NRAS, LPIN2, IKBKG, NSDHL, CUL7, CAV1, KRIT1, SLX4, CTNS, DHCR24, ABCD4, RLBP1, IL12RB2, ESCO2, PRPF8, ARL2BP,
RYR2, KIAA0319L, ABCC6, MAP2K2, CHD7, LIFR, SCN9A, MAMLD1, CBS, AGXT, RASA1, CCR6, FMR1, RNF213, RAD51C, APOB, DYRK1B, TBX4, AGPAT2, LPA, TUB, HLA-DRB1, KCNJ5, TLR4, CPS1,
LRAT, IRF5, PROS1, HOXD13, TGFBR2, HSPG2, KLLN, SOX18, LPL, GTF2IRD1, IVD, A2ML1, C4A, COL1A1, PRKCD, KANSL1, FOS, KAT6B, CERKL, KDR, SRCAP, RFC2, TINF2, SDHB, SHOC2,
LPAR6, SAG, DIS3L2, SLC7A14, CHST3, FANCD2, EOGT, COL3A1, GATA2, CCBE1, FGF23, ANTXR1, FGG, MAK, LIPC, PTCH1, TTC8, RET, KRAS, FZD4, ZEB2, PIGL, WT1, EHMT1, TNFSF12,
CNGA1, TNFRSF13B, PTDSS1, GPC6, AKT2, FOXF1, GBA1, PRPF31, TULP1, PMM2, SMAD9, INPP5E, FN1, WFS1, FBN2, ARL6, PDE6G, KRT71, PRPF3, COMT, WRN, PRPS1, NOD2, PDSS1, FAM161A,
PIGM, NEK2, CACNA1D, CRELD1, NAA10, LFNG, CD19, IFIH1, PCARE, SC5D, MKS1, SFTPA2
